Organism: Homo sapiens
Source: DSigDB
Evidence: PubChem bioassay activity

Targets (2):
- ESR1 (estrogen receptor 1): Potency 34.3762 uM
- AHR (aryl hydrocarbon receptor): AhR Potency (uM) 22.0824 uM; Potency 34.2015 uM

Compound: BENOMYL
